# NONHSAG044908

Organism: Homo sapiens
Source: miEAA, NPInter mature

microRNAs (19):
hsa-miR-1271-3p hsa-miR-520f-3p hsa-miR-106b-3p hsa-miR-302a-3p hsa-miR-520d-5p hsa-miR-520c-3p hsa-miR-520b-3p hsa-miR-302e hsa-miR-302d-3p hsa-miR-520a-5p hsa-miR-96-5p hsa-miR-145-3p hsa-miR-373-3p hsa-miR-5195-3p hsa-miR-302b-3p hsa-miR-106a-3p hsa-miR-520e-3p hsa-miR-372-3p hsa-miR-182-3p
